GO term: NADP+ catabolic process
Species: Macaca mulatta
Database: Gene Ontology annotations
Description: The chemical reactions and pathways resulting in the breakdown of nicotinamide adenine dinucleotide phosphate (NADP+), a coenzyme that interconverts with its reduced form, NADPH, in many redox and biosynthetic reactions.
Identifier: GO:0006742
Synonyms: NADP (oxidized) catabolic process; NADP (oxidized) catabolism; NADP (reduced) catabolic process; NADP (reduced) catabolism; NADP breakdown; NADP catabolic process
Parent terms: is a purine nucleotide catabolic process; is a NADP+ metabolic process; is a pyridine nucleotide catabolic process
Aspect: biological process
Evidence codes: IBA biological aspect of ancestor; IEA electronic annotation

Genes annotated directly (1):
- NUDT12 (nudix hydrolase 12): involved in, IBA; IEA
